# Lung_Fromigue03_28genes

Organism: Homo sapiens
Source: GeneSigDB
Tissue: Lung
Study organism: Human
Platform: Custom cDNA Array
Source paper: PMID 14627989, Table21

Table 2. Classification of genes modulated in the fibroblast fraction of coculture RNA extracted from control (F) or cocultured (Fc) fibroblasts were analysed using cDNA filters microarrays on Research Genetics Genefilter™ GF211 and DNA microarrays as described in 'Materials and methods' section. Ratio correspond to the normalized intensities of Fc versus F. Values represent the average of two experiments for both methods. ARF1  ADP ribosylation factor 1; CA12  carbonic anhydrase 12; CTGF  connective tissue growth factor; EDNRA  endothelin receptor type A; ENG  endoglin; FGF2/bFGF  fibroblast growth factor 2  basic; Id  inhibitor of DNA binding; IFI  interferon-induced; IFIT1/IFI56K interferon-induced protein with tetratricopeptide repeats 1; IFITM  interferon-induced protein with transmembrane domain; IGFBP  insulin-like growth factor-binding protein; IL1R1  interleukin-1 receptor type 1; IL8  interleukin-8; INHBA  inhibin beta A; LTBP2  latent transforming growth factor beta-binding protein 2; MYLK/MLCK  myosin light chain kinase; MX1  myxovirus 1; PAI1/SERPINE1  plasminogen activator inhibitor 1; PLAU/uPA  plasminogen activator urokinase-type; PLK  polo-like kinease  putative serine/threonine protein kinase; PRKR  putative serine/threonine protein kinase; THBS1  thrombospondin; TIMP3  tissue inhibitor of metalloproteinase 3; TNC  tenascin C (hexabrachion  cytotactin). Class A  growth factors/cytokines; Class B  proteases/proteases inhibitors; Class C  intracellular modulators  signal transducers; Class D  extracellular matrix components or associated protein; Class E  DNA synthesis and nucleotide metabolism; Class F  transcription factors or modulators; Class G  cytosqueletal components; Class H  cell cycle regulators; Class I  others. References: Selected references illustrating gene expression in carcinoma are cited

Genes (28):
ARF1, CA12, CCN2, CXCL8, EDNRA, EIF2AK2, ENG, FGF2, ID3, ID4, IFIT1, IFITM1, IFITM2, IGFBP1, IGFBP3, IGFBP5, IL1R1, INHBA, LTBP2, MX1, MYLK, NOTCH3, PLAU, PLK1, SERPINE1,
THBS1, TIMP3, TNC
